L-lysine transmembrane transport
Saccharomyces cerevisiae S288C, Gene Ontology annotations

The directed movement of L-lysine across a membrane.

Identifier: GO:1903401
Parent terms: is a L-lysine transport; is a L-alpha-amino acid transmembrane transport
Child terms with annotated genes: L-lysine transmembrane export from vacuole (1); L-lysine transmembrane import into vacuole (2)
Aspect: biological process
Evidence codes: IEA electronic annotation

Genes annotated directly: involved in, IEA (4):
AVT5, AVT6, AVT7, YPQ2

Further genes annotated to more specific terms (2):
VSB1, YPQ1
